exc_gl_R nucleus
Caenorhabditis elegans, Alliance of Genome Resources curated wild-type expression

right nucleus of binuclear syncytium excretory glands, fused, send processes to ring,open into excretory duct.

Identifier: WBbt:0004535
Parent terms: is a continuant; is a nucleus; is a Nucleus; part of excretory gland cell

Genes expressed here (1):
- efn-2 (Ephrin RBD domain-containing protein): (Nematoda Life Stage, in situ reporter) PMID:23979582
